# spermatogenic failure 64

Organism: Mus musculus
Source: Alliance of Genome Resources disease annotations
Evidence codes: IEA electronic annotation

A spermatogenic failure characterized by male infertility due to oligoasthenoteratozoospermia or nonobstructive azoospermia that has material basis in homozygous or compound heterozygous mutation in the FBXO43 gene on chromosome 8q22.2.

Associated genes (1):
- Fbxo43 (F-box protein 43): implicated via orthology, IEA based on FBXO43 (Hsa)

Identifier: DOID:0112353
Synonyms: SPGF64
Parent terms: is a autosomal recessive disease; is a spermatogenic failure
